Set: NCIH2141
Species: Homo sapiens
Database: Harmonizome dataset CCLE Cell Line Gene Expression Profiles
Description: disease: carcinoma; small cell lung cancer (lung primary) (Cell Line Ontology, CLO_0008058)
Set type: cell line
Association: gene-cell line associations by differential expression of gene across cell lines
Measurement: gene expression by microarray

High expression (666):
RTP1 TCP10L NNAT PACS2 SOX1 PPP1R13B MADD PCDHA6 TIGD3 UBR7 KLK11 MED17 TXNDC16 MARK3 DNAL1 PPIEL FLRT1 C2CD2L PGBD5 IQCN GHRH OTOS LRFN5 HES5 PCP4L1
EFS EXOC5 ARHGEF19 ATP2B3 SRSF8 NAIF1 SNCAIP UCP3 TOGARAM1 ABAT CCDC177 SLC25A25 ENOX2 TBX19 TECTA PDE6B NEUROG2 LRRC55 FAM181A DCAF5 RNF183 THTPA GPR137C SYNJ2BP B3GAT1
SCPEP1 SOCS4 MBNL3 PPP4R3A FXYD6 PPM1A SLC9A3-OT1 LOC283588 PLEKHG4B C14orf132 UGT3A1 SMTNL1 CCDC39 TSPAN11 FRAS1 TAF4 SIVA1 CAMSAP1 KDM5A RAB2B ENHO XPR1 NEUROG1 ZDHHC15 USP11
PRDM10 RIPPLY3 SIX1 RRN3 PSIP1 SFTA3 TMEM132D ADRA2A IRX2 BAG5 SS18L1 NKX2-1 MNAT1 HHATL ALX3 SEZ6 BTBD17 LOC283731 DPP6 KLK12 ARL6IP1 FAM76B NAP1L3 TRAPPC6B ARHGEF7
LGALS14 STOX1 ISL1 CPSF7 H2AZ2 SALL2 ADGRB1 C2orf80 SIX4 SOS2 RAB9B PJA1 SUPT20H TOX HMCN2 NCOA6 ZNF14 DUSP26 AREL1 SLC25A53 CACNA1B SALL3 PAK5 CELF4 CIPC
KCNH8 ZNF664 BTBD7 ACVR2A RBM4B TFDP1 XKR6 PRDM13 PSMA3-AS1 INO80E BRSK2 AP3M2 ENO2 KIRREL3 ITFG2 EPM2AIP1 TIMELESS CKAP2 SCN11A MSI1 NEUROG3 TCEAL2 SLC44A5 IGSF9 TENT4A
GPR6 KCNA6 KLHL28 PPM1L ZCCHC18 AGTR2 KIAA1549 TMEM132E UNC79 PNMA1 FLJ22184 CCP110 ELAVL1 BARX1 MPPED1 OPA1 TECPR2 DOCK3 ST18 SLC22A17 RTN3 GRIK3 HDAC5 TSPYL5 LOC728392
ALKBH1 MAGEC3 KCNK3 GRM2 MTA1 HYLS1 ABTB3 WNK3 PGAM2 POLA1 CELSR3 CFAP298 ATP6V1D KCNK17 ZNF436 SIX6 BRD3 KLC1 NRIP2 NECAP1 ARID1A REC8 CHD8 GPR83 FBXO21
PABPC4 COX8A CEP41 USP37 RBM10 JAM3 CBLN1 SERTM1 DBH-AS1 SLC17A6 KCNA5 ATP8A2 CYTH2 CRTAC1 DPY19L2 PPIE FAM234B TTBK1 ZFP37 ATP2A2 TERF2IP INSM1 CASP8AP2 TRIT1 CCNE2
PARP2 RIMS2 RPS6KA5 CASTOR3P ADAMTSL2 NHLH1 OPRK1 LY6H TFCP2L1 PROSER1 FBRSL1 SPMIP5 STRN3 PCSK2 CRIP2 HOXD10 DYNLT2B ARID4A NPAS4 MYT1 ATG2B TTLL5 JAG2 PHF2 GRIK5
VCPKMT CAMK2N2 PGAP1 FUT9 ZNF48 ZNF324 LHFPL4 SH3GL2 ZNF706 MIAT ATN1 TTC3 HOXD9 GPR12 ATCAY ZBTB5 MYCL EPC2 SEZ6L PHIP PABPC4L MFSD2A PPP1R3E TFAP2D RALGPS1
TINF2 FGF9 GADD45G SANBR CACNA1A ZMAT4 DGKB ELAVL3 GRP GDAP1 PCDH8 GRIA1 LOC100294362 MAPK1IP1L DLL3 AKT1 GPR88 NEB ZNF738 SC5D MZT1 METTL22 ZNF606 PCGF2 TMEM151B
MEX3D MEST ZNF559 RTL5 ZBTB8A PLXNA2 CACNA2D1 FANCM RIMS4 APLP1 TLE2 KIF1A ABLIM2 OTULINL RPRD1A RALGAPA1 PIN4 CRMP1 TAGLN3 APC2 CBFA2T2 TSPYL4 PCSK1N UBE2N SCN4B
FZD3 TMSB15A SLC36A4 CWC15 CALM1 SBK1 GALP LOC100507353 ASTN2 CDCA4 DPF2 KNTC1 C2CD5 DCUN1D2 KLHL32 POMC CHD7 SYNE2 ISM2 FABP7 GEMIN2 ATL1 HMX2 RPS6KA6 RMI1
CDK19 DNER KIDINS220 WDHD1 DOK6 AP5M1 UBXN2B FRMPD3 SLC17A8 LSM14B ATG4D KAT6A NAA40 NUMA1 KHDRBS2 FGF14 HTATSF1 PRPH GNG3 GPR19 ACYP1 PAPOLA ZNF410 TBX3 ACTR10
CDKN1B VANGL2 SKA2 UBE2R2 INA SAXO6 MBD2 DICER1 DPF1 MAP6 NALF2 MRE11 GAD2 GSE1 EIF2S1 UBE2QL1 MBIP RCOR1 TAS2R10 LRCH2 LOC645321 SFTPB CACNA1E MYBPC1 PLEKHM3
ARHGAP19-SLIT1 AHI1 AK9 ZBTB33 GALNT8 NKX2-1-AS1 RTL6 DOLPP1 WNK2 KCNA1 GPR161 ZIC3 TPPP SCGB3A2 ADPRHL1 MEAF6 RGS12 TULP4 ZNF253 USP7 ZNF275 NDUFB11 TLX1 EFCAB7 MAP2
PITHD1 GDI1 SYT17 NAPB NAA30 FOXM1 RNF38 AKAP5 FNDC5 ZFHX2 ZMYM2 ZNF84 PLA2G3 CENPF SBNO1 HNRNPC ZNF521 ICA1L PCP4 RADX ZNF506 TUBA1A CIDEB SRSF5 FAM167A-AS1
GRIPAP1 MYO3A RCAN2 CNTLN AMOTL1 KCNB1 MMGT1 ASRGL1 SPHKAP COA8 ASCL1 TUBA1B CBX5 TMEM145 ATP4B UNC119B ADGRB3 XKR4 GLRX5 KIF26A MCF2L PNN BTG3 DSCAM CALCB
TMEM260 SLC4A8 DLG3 JHY TRIM67 SARM1 RERGL RBM23 NKAIN3 LHX2 MICAL2 ATOH7 PGF AKAP11 PTMS SVBP GXYLT1 RHBDL3 PFKFB2 SORCS2 HP1BP3 GPRIN1 WNK1 KLHDC2 SNN
CNTN2 TAF9B LHFPL3 SENP1 KCNT2 EFR3B PTPRO MAGEA10 PPP1R17 KSR2 REV3L FAM20B FIMP1 RBM8A EGFEM1P ZNF219 CNPY1 PABPC5 RCOR2 PRIMA1 NGF HOXD3 EXD2 ZDHHC21 SCD5
FOXG1 LINC01549 SUSD6 MSL1 JAKMIP2 DCTN3 MIR7-3HG IRF2BPL MRPS14 RTN1 TDH ADCYAP1 FSIP2 SOX11 C12orf56 SCGB1D2 CDH24 MTMR7 ZNF397 CEP192 STMN4 SLIT1 HOXD1 ATP6V1C2 CAND1
TBCD CAMK2B KBTBD7 KMT5B HIGD1A HOXD11 MTHFD1 TMSB15B ATXN3 ISLR2 KALRN ING1 CRABP1 COL2A1 NACAD CTXN1 STRN4 POLD3 SLC8A2 FRY-AS1 SNX16 ZNF26 SLC10A4 NAA16 MICAL1
CBLN2 NASP CDKN2D RBPJ SEMA6D ADCY5 PDE1A PPM1E PYGO2 CCDC89 ADCY2 OVOL2 EFHC1 CFAP91 RIMBP2 SLC17A7 PCDHA9 AKAP1 MIS18BP1 SP8 ZFAT EMILIN3 G2E3 BTBD6 FBLN7
PELI2 FAIM2 CRHR2 KIF5A PGR PDZD4 TBX5 GPHN CXCL17 PTOV1 CKB CTNNA2 SMC4 LIN52 HFM1 POGK CELF6 SRSF6 HOXB5 ZNF708 EML5 HDAC2 SMAD9 KCNS2 PCDHB3
CNKSR2 SNAP91 RAB15 ABCG4 RAB11FIP3 IVNS1ABP HNRNPR ID4 ZNF362 SETBP1 DCX ATP5MJ NPM2 UBXN7 CEP85 PCDHB4 STMN3 ZNF133 SCN1A HECTD4 KCNIP4 ALG9 BSN PRR18 RBFOX3
HNRNPA3 SVOP ZNF711 FAM219A AGPAT5 SUDS3 CCDC88C TDRG1 ZNF136 SMIM8 PCSK1 CROCCP3 LCA5 MAST1 TUBBP5 DNAJA1

Low expression (842):
MAGT1, OR5AK4P, RTCB, MBD3L1, C8G, DEFA4, FGA, RBP3, GRIA3, DOK2, CES1P1, LAP3, FUT2BP, MZB1, HS3ST4, CELA2A, CPZ, CLIC1, MOB3C, PCYT2, ALG1, SBSN, PDX1, LOC339298, SNHG28,
UTP15, APCDD1L, MYC, ABCB5, CLEC12A, ADAMTS10, PKD1L1, SLC6A4, GLTPD2, PRRT1, H3C3, UFSP2, CPLX3, SYCE1, GPR78, GHSR, SCARNA2, NAGLU, ACOD1, SERPINF2, TNFRSF10C, CALN1, DNPEP, ZNF717, CCL26,
SIRPD, TRAV5, KIR3DL2, ESS2, CCN5, PHOX2A, GATA4, SCAND2P, PLAAT5, LOC100506731, TTC27, NIP7, PADI1, IGHV2-5, HHLA1, NCR2, FHL3, CACNG5, CTBS, SYNDIG1L, ABCC12, BABAM2, HOXC8, REG1CP, FASLG,
LOC692247, LOC100506457, FSHR, CPXM2, PVT1, CHRNA2, PRLH, UTP3, FBH1, OXT, PDE4C, KCNQ1DN, NFKB1, GSG1L, CD1D, FNDC8, DNAJC13, PZP, C11orf16, CAT, NAT16, SNHG3, ZG16, VASP, PRLR,
JARID2-AS1, CABP4, GTPBP4, OR2F2, CASTOR1, FEZ2, C8orf74, BLVRB, SPAG17, APOL5, FAM170A, CHIT1, IL12A, LOC100505592, ATP5F1C, LOC100505870, AQP10, NXPE1, KLHDC7A, MMP14, LRRC71, HMOX2, TRADD, MYO7B, LY9,
RAP1A, FAM135B, PEX11G, SCGB3A1, NAPSA, VWA3A, CALML5, PPIP5K2, CLPX, CHI3L1, PRDM9, GSTK1, NIT2, ICAM3, IL33R, CIB3, LINC00458, DUSP13B, CD79A, HCK, LOC100507547, ACTN3, KRT23, LINC00410, MYADM,
LINC01023, NOVA2, FRMD7, KLK5, RNF7, EDEM1, PLCD1, ABHD14B, PECAM1, SLC36A1, FYCO1, SLC6A2, HAO2, KIN, CD5L, PITRM1, NPC1L1, AGAP2, HSD11B1, BCL2L13, TMEM102, ADH6, FSCN3, SLC35C1, GIPC3,
PCSK6, RAB3IL1, IL16, NR2E1, RMDN2, CLDND2, LOC100129476, ADAMTS8, SELPLG, LAMA2, FLJ13224, LACTB, ALOX12, GADD45B, AQP1, C3, SLC6A19, FOLR1, BHMT, RNASE1, H2AP, AKR1D1, LINC00313, VWA3B, USP36,
LAIR1, PLEKHN1, NGLY1, PDE1B, GPER1, ZNF792, NPAS1, TMEM184C, MIXL1, EPCIP, IKBKE, RSPH6A, LORICRIN, TRAF1, GSG1, LOC100505851, TENM1, FAM47C, HNF4A, TIMMDC1, RSU1, LINC00540, PRAMEF11, FGF1, PLA2G5,
SSMEM1, PLIN3, CD300C, IRGC, CCDC32, SLC5A5, TRIM15, TM4SF5, GM2A, MRPL40, SEPTIN12, XIST, IMPG1, TECTB, PRSS22, SETD9, ETHE1, COPB2, LOC388882, SLC35F6, MSR1, LPO, SNX31, HTR1F, DNAH9,
ART1, KCNE3, FAH, CXCR6, FOXL1, ALOX15B, TNFRSF8, IGLV3-19, CLEC4M, ITIH2, PYY2, SPCS3, RHEX, MGC15705, TOM1, PYDC1, BET1L, DAPK1-IT1, PLVAP, PEX13, ZSCAN1, CTSW, FBXL17, FAM194C, TRIP10,
GAS7, KRT32, SLC1A7, FLT3, SNX17, OXSM, PRODH2, NAA80, WDR27, GPR4, IHH, NFKB2, SLC26A1, ZNF536, CDV3, IQSEC2, SPATA25, NCR3, PRX, WNT6, MMP28, BPIFB4, SHC3, TRPV3, CFAP45,
PSTPIP1, MIR23AHG, HADHB, FAM225A, PLCXD2, PKD1L1-AS1, MYL10, MGAT1, LOC100652911, SLC7A13, ESR1, RNF215, PEX16, KCNJ5, MSH4, TNIP1, G6PC1, PTRH1, NAALADL2, MBNL1, MOB1A, IL34, CPOX, FGFRL1, SUN3,
TSPAN10, NUDT5, TPRXL, NAF1, CPNE7, GPN1, HLA-DOB, NLRP12, SPINT3, LOC388780, PPM1M, MBLAC2, LINC00112, SLC44A4, USP6, TP63, HEMK1, VTI1A, OTX1, AKAP13, OXNAD1, ENDOV, HLA-G, HYAL4, MYOZ1,
VRTN, HAPLN2, TVP23C, PPP1R1B, OXLD1, COL10A1, ZNRF4, UMODL1-AS1, STN1, MAL, NR1D1, SYNE1, KRT72, CD22, SNPH, RIN1, CRYBB2, CSRP3, STXBP3, EIF3M, APBB1IP, COMT, CHRM3, TFF2, CARMN,
SMAD3, SHC1, RHCG, EIF2D, LOC100507330, POU2AF1, MYBPC3, ATP6V0E1, ACTR2, WDR81, TNS4, IGHE, KIAA1328, SLC24A1, TVP23A, CDK6, CUL7, PRSS54, MYPN, CLCA3P, METTL5, CPN2, METTL23, KRTAP19-3, FAM169BP,
WSCD2, ELF1, TK2, TNIP2, CSRNP1, MTIF2, TMEM150A, CELA3B, MAT1A, PREX2, NOB1, REN, HSD17B3, KIF13A, MED7, ASGR2, TNNI1, PIP, CLEC14A, UCN, UNC13C, CYP4F22, LRRC32, HES7, TICAM1,
H2BC14, DOCK6, AGA, ELF5, TMEM139, XRCC4, ALDH8A1, MICA, CDNF, LSP1, CDC123, TMEM14C, SIX5, PNLIP, CARINH, ZNF469, ERLN, FAM9C, AMFR, LOC100130700, GPR108, RNH1, HPS6, RFPL2, CPLANE2,
C11orf86, HSPA12B, LOC100130987, SUCLG2, MCFD2, XPNPEP1, DIMT1, ZNF385D, USP32, SNAP23, G6PC2, FER1L4, SLC37A2, PSAPL1, AUP1, APOE, KRT82, MYO15A, APOL2, SLC10A1, IGLV7-43, ABTB1, ETFB, HADHA, LINC01465,
NR6A1, CFAP97, NFS1, QPCTL, TTC1, ASB12, PTGDS, KCTD18, FCER1G, KCNK13, GSTO1, SMR3B, LDHD, LOC100130938, YIF1B, ASGR1, RIOX2, BCAP29, MDFI, ACOT13, ANKRD16, LIMS1, CDK7, IRF4, FXYD5,
COX15, CASQ1, ACTL8, DUSP11, COMMD3, PIGB, DKKL1, SSR3, MUC3A, OGFOD3, CTSG, FXYD1, SLC7A8, GPR135, ANXA11, DNAH1, NXPH3, INSL3, LOC100506406, NEURL2, GAS2L2, SCAMP2, DUOXA2, PTCRA, ARPC1B,
CAPZA3, GREM2, IMP4, RHBDF2, CRX, CFHR2, KIF25-AS1, IFNL2, GEMIN6, LOC100506122, TEX55, DNAH10, CCDC80, RABEPK, IQCF5, HVCN1, SLC2A9, RPP38, SIGLEC8, LYVE1, ZNF154, LOC100133461, GLUD1, LOC100506571, TGFB1,
CNBD1, LRRC3, CD1E, TUBGCP2, SFT2D1, USO1, MFSD11, HSCB, MRPS22, KIF1C, NOX5, OR8D2, TMEM95, CBR4, EIF2AK4, TOGARAM2, LEFTY2, HIPK4, REST, VSIG10L, ETF1, PNMA3, THOC7, ITGA2B, FXYD3,
GHITM, FGB, SLC13A2, SPATA31F1, SFR1, CSF2RA, BTN3A2, GFI1B, MOGS, AKAP14, FRMD8P1, LOC100506289, ERP44, SEMA3E, OR10A5, RARG, LYSMD3, LOC100506258, HCLS1, ANO7, SNX20, ATOX1, PERM1, F2RL2, ASL,
EVC, MCCC2, ASIC3, ABHD12B, PM20D1, RNASEL, TMEM214, LOC653160, ATR, RNF135, TYRO3P, MST1L, RNF148, SORCS1, SCEL, FAS-AS1, L3HYPDH, LINC01587, NPR1, NOD1, RNPEPL1, DCTD, EVA1B, ART4, SLC39A11,
SCTR, P2RY6, MARCHF8, TMEM167B, LOC100507507, PSMD12, ATG7, MEP1B, LOC283914, ABCD1, TAP1, HOXB13, SNCG, ACTG2, FAM227B, SLC20A2, EXOC3L4, HEATR1, PEG3, KLK13, FLYWCH1, SNX33, TMBIM1, METTL15, GRIN3B,
TBX6, LOC100130111, DRC5, EIF2A, HDAC10, TBXA2R, PODNL1, MLLT10, ZNF593, TBC1D10A, NKAIN4, SAR1A, PRPF18, CYP2A13, NPHP3, OR2M4, WT1, ADAP2, UBE2DNL, CACNA1F, SMYD5, CYGB, CIMAP1A, CIB1, GPATCH2,
ADIPOQ, GRB2, ANKRD30BL, ERBB2, LRP10, PARP3, TASL, MFGE8, FASN, TMEM192, TMEM120A, COL18A1-AS1, KLK2, MYORG, ICAM5, CCL7, LOC646268, S1PR3, SCML4, LOC285889, COL7A1, SLC39A8, NRBP1, NODAL, PUS10,
USH1C, SERPINA6, KCNS1, KRT81, RTCA, DNAJA2, GALE, SLC39A2, NAT1, IBTK, SLC12A3, ZYX, TSPAN18, CYSRT1, APRT, DEFB127, TFF1, LAIR2, FBXO39, SLC22A12, STAT6, FLJ16779, NOP16, AMDHD2, CMKLR1,
GLRX3, TWF2, PRKN, KRTDAP, JAK3, FAHD2A, SP110, PLD4, TACR2, TSSK3, CD207, DNAJB7, MATK, TEX44, TAFA2, LRFN1, POLD4, PML, LOC100507670, NFKBIZ, IL2RG, PCSK4, SLC27A1, COQ10B, ADAM20,
CALCOCO2, OR7A5, FAM178B, SLC5A9, MPG, C1D, ZNF169, SCAF1, LOC100506319, GJA8, TAF3, UCMA, CCL23, SPRR2A, KLRD1, ITGB4, SHFL, DECR1, UBA5, GMPPA, CCDC7, LINC00028, UBE2E1, FBXO24, BCL6B,
CST5, CCNDBP1, SERPINB3, NLRP10, SLC11A1, UPK1B, LINC00326, F2, PBX2, LOC100505555, WHAMM, LENG9, PDE6A, TK1, IGHD, SLC38A5, SERHL2, TRAV8-3, OR10A4, SCO1, SCRN2, RHAG, XYLT2, STAMBP, WDR43,
MAP2K3, NOTCH2, NEURL3, WDR72, LOC100505942, KNDC1, ASMTL-AS1, MAS1, HTRA3, GLUD2, EIF5A, PLA2G4C, ALOXE3, TLR9, THEM4, LGALS1, TBX2, GSS, IDO1, RNF213, TSSK6, SYNDIG1, HERC4, C5orf46, CD2,
NAGPA, SLAMF7, LOC728730, NABP1, TSLIG3A, RABEP2, BORCS6, PGK2, SRPX2, OR7A17, SDAD1, NEK1, TANK, HLA-E, LOC100268168, ADGRG4, DRAM1
